# mitotic spindle midzone (GO:1990023)

Organism: Caenorhabditis elegans
Source: WormEnrichr library GO Cellular Component GeneRIF Predicted zscore
Set type: genes predicted for the term from their co-expression with genes already linked to it

Genes (200):
act-2, ani-1, apc-1, apc-17, ari-1.4, arid-1, aspm-1, athp-1, athp-2, atm-1, bltp-2, brc-1, brf-1, bub-3, C08F8.3, C32D5.10, C49F5.6, C50B6.3, C50F2.2, capg-1, ccep-97, ccr-4, cdc-5L, cdk-1, cdk-2,
cdl-1, cdt-2, ced-3, ced-9, cfp-1, chk-1, citk-1, citk-2, ctf-4, cyb-1, cye-1, cyk-4, D1044.6, D2030.8, daf-18, dna-2, dnsn-1, drsh-1, dscc-1, dsh-2, duo-1, ect-2, efl-1, emb-5, ergo-1,
F33E11.3, fcd-2, gei-6, gld-3, gldr-2, glh-3, glp-1, gon-4, gsox-1, H04D03.2, hat-1, hcf-1, hcp-1, hcp-2, hcp-4, hcp-6, herd-1, him-1, him-17, hira-1, hrde-1, hrpf-2, hsr-9, htp-3, icp-1,
ifet-1, isw-1, kin-4, kle-2, klp-18, klp-19, knl-1, lem-4, lex-1, lin-35, lin-54, lin-65, mat-1, mbtr-1, mcd-1, mcm-10, mcm-2, mcm-3, mcm-4, mcm-7, meg-4, mei-1, mel-28, memi-1, memi-2,
mes-4, mig-5, mip-1, mip-2, mre-11, mrg-1, msh-6, mut-7, nasp-2, nefr-1, nemp-1, nmy-2, nos-1, npp-10, npp-14, npp-15, npp-21, npp-3, npp-5, npp-6, npp-7, npp-8, orc-1, orc-4, par-3,
pcmd-1, phf-10, pid-5, pig-1, plk-1, pola-1, pold-1, pole-1, ppm-1.D, pqn-59, rad-51, rae-1, rcor-1, rfc-3, rga-3, rha-1, rict-1, rif-1.1, rmh-1, rnp-8, rnr-1, rod-1, sas-1, sas-6, scc-1,
scc-3, sep-1, set-21, set-9, sftb-1, sin-3, sinh-1, skp-1, smc-3, smc-4, smc-6, smgl-2, snpc-4, spd-5, spt-16, sumv-1, sup-17, swsn-2.2, swsn-7, T07C4.3, T07F8.4, T19H12.2, taf-2, tba-1, tim-1,
top-2, tpxl-1, trcs-2, uba-2, ubr-5, ulp-2, unc-59, unc-71, W03C9.2, W04A8.6, wago-1, wdr-5.3, wee-1.3, xpo-1, Y119C1A.1, Y14H12B.2, Y48G1C.8, Y53F4B.9, Y57A10A.31, Y77E11A.7, zen-4, ztf-20, zwl-1, zyg-12, zyg-9
